Organism: Homo sapiens
Source: Probes & Drugs

Targets (16):
- GABRA1 (gamma-aminobutyric acid type A receptor subunit alpha1): biochemical pActivity 6.02
- GABRA2 (gamma-aminobutyric acid type A receptor subunit alpha2): biochemical pActivity 6.02
- GABRA3 (gamma-aminobutyric acid type A receptor subunit alpha3): biochemical pActivity 6.02
- GABRA4 (gamma-aminobutyric acid type A receptor subunit alpha4): biochemical pActivity 6.02
- GABRA5 (gamma-aminobutyric acid type A receptor subunit alpha5): biochemical pActivity 6.02
- GABRA6 (gamma-aminobutyric acid type A receptor subunit alpha6): biochemical pActivity 6.02
- GABRB1 (gamma-aminobutyric acid type A receptor subunit beta1): biochemical pActivity 6.02
- GABRB2 (gamma-aminobutyric acid type A receptor subunit beta2): biochemical pActivity 6.02
- GABRB3 (gamma-aminobutyric acid type A receptor subunit beta3): biochemical pActivity 6.02
- GABRD (gamma-aminobutyric acid type A receptor subunit delta): biochemical pActivity 6.02
- GABRE (gamma-aminobutyric acid type A receptor subunit epsilon): biochemical pActivity 6.02
- GABRG1 (gamma-aminobutyric acid type A receptor subunit gamma1): biochemical pActivity 6.02
- GABRG2 (gamma-aminobutyric acid type A receptor subunit gamma2): biochemical pActivity 6.02
- GABRG3 (gamma-aminobutyric acid type A receptor subunit gamma3): biochemical pActivity 6.02
- GABRP (gamma-aminobutyric acid type A receptor subunit pi): biochemical pActivity 6.02
- GABRQ (gamma-aminobutyric acid type A receptor subunit theta): biochemical pActivity 6.02

Compound: BRL-54504AX
